GO0001662 behavioral fear response
Mus musculus, miEAA, miRWalk GO mature

microRNAs (32):
- mmu-let-7b-5p
- mmu-miR-124-3p
- mmu-mir-132
- mmu-miR-132-3p
- mmu-miR-136-5p
- mmu-miR-149-5p
- mmu-miR-15a-5p
- mmu-miR-16-5p
- mmu-miR-181a-1-3p
- mmu-miR-181a-5p
- mmu-miR-190a-5p
- mmu-miR-195a-5p
- mmu-miR-19b-3p
- mmu-miR-210-3p
- mmu-miR-223-3p
- mmu-miR-24-3p
- mmu-miR-301b-3p
- mmu-miR-30e-5p
- mmu-miR-324-3p
- mmu-miR-340-5p
- mmu-miR-34a-5p
- mmu-miR-34b-5p
- mmu-miR-34c-5p
- mmu-miR-362-5p
- mmu-miR-425-5p
- mmu-miR-449a-5p
- mmu-miR-497a-5p
- mmu-miR-503-5p
- mmu-miR-541-5p
- mmu-miR-758-3p
- mmu-miR-7b-5p
- mmu-miR-9-5p
